# GO0000125 pcaf complex

Organism: Homo sapiens
Source: miEAA, miRWalk GO mature

microRNAs (29):
- hsa-let-7c-5p
- hsa-miR-26b-5p
- hsa-miR-30a-5p
- hsa-miR-215-5p
- hsa-miR-181b-5p
- hsa-miR-23a-3p
- hsa-miR-192-5p
- hsa-miR-491-5p
- hsa-let-7e-5p
- hsa-miR-760
- hsa-miR-19b-3p
- hsa-miR-31-5p
- hsa-miR-193b-3p
- hsa-let-7a-5p
- hsa-miR-185-5p
- hsa-miR-9-5p
- hsa-miR-19a-3p
- hsa-miR-25-3p
- hsa-miR-335-5p
- hsa-miR-92b-3p
- hsa-miR-17-5p
- hsa-miR-1301-3p
- hsa-miR-93-5p
- hsa-miR-1229-3p
- hsa-miR-330-3p
- hsa-miR-106b-5p
- hsa-miR-181a-5p
- hsa-miR-92a-3p
- hsa-miR-32-5p
